Organism: Homo sapiens
Source: Rat Genome Database disease ontology annotations
Evidence codes: EXP inferred from experiment; IAGP association of genotype and phenotype; ISO sequence orthology

Genes annotated directly (4):
- SLC4A1 (solute carrier family 4 member 1 (Diego blood group)): ISO PMID:10600930
- SLC12A1 (solute carrier family 12 member 1): IAGP from ClinVar PMID:19096086
- AGT (angiotensinogen): EXP from CTD PMID:7182184
- SLC4A2 (solute carrier family 4 member 2): ISO PMID:17367404

Further genes annotated to more specific terms (3):
LAS1L, SARS2, LOC130064387

Disease: Alkalosis
A pathological condition that removes acid or adds base to the body fluids.
Identifier: DOID:9007331
Synonyms: Alkaloses
Parent terms: is a Acid-Base Imbalance
Child terms with annotated genes: HUPRA Syndrome (2); Respiratory Alkalosis (1)
